# Lypmhoma_Leval07_832genes

Organism: Homo sapiens
Source: GeneSigDB
Tissue: Lymphoma
Study organism: Human
Platform: affy_U133Plus2
Source paper: PMID 17284527, TableS21

Table S2. Comparison of the gene expression profile of the 33 tumor tissue samples (17 AITLs and 16 PTCLs-u) according to the AITL versus PTCL-u distinction

Genes (687):
ABCB9, ABI3BP, ABTB2, AC002094.1, AC004945.2, AC009133.2, AC018737.1, AC022087.1, AC025171.1, AC073610.5, AC090651.1, AC104699.1, AC104809.4, ACADVL, ACHE, ACTR1A, ACVRL1, ADAM19, ADAMTS9, ADAR, ADGRA2, ADGRE1, ADGRG2, ADNP2, ADRA2A,
AHNAK, AL121833.1, AL162731.2, AL928654.7, AL928742.12, ALDH7A1, ALG5, ALPK2, AMOTL1, ANAPC15, ANGPT2, ANKIB1, ANKRD11, ANKRD36B, ANP32A, ANTXR1, AP001258.4, AP2B1, APLNR, ARF4, ARHGAP23, ARHGAP35, ARHGAP42, ARHGAP5, ARHGEF10,
ARID3A, ARID4B, ARMC10, ARMC8, ARRDC4, ASB13, ASPG, ATG12, ATP2A3, ATRX, B3GNT9, B9D1, BACE2, BAG5, BAZ1A, BBS4, BBX, BCAP29, BCL2L13, BIK, BMP6, BPHL, BPTF, BRAP, BRD10,
C1QTNF1, C1R, C2orf68, C2orf69, C3, C6orf62, CA8, CALCOCO2, CALHM2, CALU, CCAR1, CCDC3, CCDC91, CCL19, CCL20, CCL22, CCL24, CCL26, CCN4, CCR7, CD151, CD200, CD40LG, CD47, CD82,
CDC42EP1, CDH11, CDH3, CDK13, CDK14, CEP350, CERS6, CHGB, CHMP5, CHN1, CHPF, CHST1, CHST3, CIBAR1, CIMAP1B, CITED4, CKAP4, CLEC4G, CLIC6, CLIP3, CLSTN3, CLU, CMC4, CMPK2, CNKSR1,
CNOT2, CNRIP1, CNTRL, COG1, COL15A1, COL23A1, COL27A1, COL4A4, COL6A1, COL6A2, CORO1B, COX7A1, CPD, CPNE5, CPT1A, CR2, CRABP2, CREB3L2, CREBRF, CRELD2, CRIP2, CRKL, CS, CSRP2, CSTA,
CTD-2228K2.5, CTSH, CXCL13, CXCL14, CXXC5, CYGB, CYP27B1, CYP2U1, DAAM1, DBNDD2, DCAF17, DCAF7, DCBLD2, DDX59, DDX60, DDX60L, DEF8, DEK, DENND11, DENND4A, DERL1, DERL3, DHDDS, DHX36, DIAPH2,
DIPK2B, DLL4, DNAJB11, DNASE1L3, DNM1, DPCD, DPYSL3, DUS4L, DXO, DYNLT3, DZIP1, EAF2, ECI2, EDEM1, EFEMP2, EFNB2, EGFLAM, EHD1, EIF2AK2, ELF2, EMCN, ENG, EPAS1, EPG5, EPHA2,
ERICH1, ERLEC1, EXOC2, EXOC3L4, FADS3, FAM114A1, FAM151A, FAM169A, FAM171A1, FAM220A, FBXL7, FBXW9, FCAMR, FDCSP, FERMT2, FGF11, FILIP1L, FJX1, FKBP10, FKBP11, FKBP14, FKBP1A, FKBP2, FLVCR1, FMR1,
FNBP1, FNDC1, FOXF1, FSCN1, FZD3, GALNT11, GALNT12, GART, GAS1, GAS6, GATAD1, GFPT2, GGPS1, GJA1, GJA4, GLIS2, GMPPB, GNA11, GNA14, GNAL, GP1BA, GPBP1L1, GPR4, GPR42, GPR65,
GPX7, GSTM5, GUF1, HDLBP, HEATR6, HEG1, HELQ, HERC5, HERC6, HEXIM1, HIC1, HK2, HMGN4, HOMER2, HOXA7, HPS3, HS3ST1, HSPB8, HSPBAP1, HTRA1, HYCC2, HYOU1, ID2, IFI44, IFI44L,
IFIT2, IFIT3, IGDCC4, IGF1R, IGFL2, IGHG1, IGHGP, IGHM, IGHV3-72, IGKV1D-8, IGKV4-1, IGLC2, IGLJ3, IGLV3-25, IGLV7-43, IGLV9-49, IGSF3, IL4, INAVA, INF2, INO80D, INPP5A, IP6K1, IQGAP1, IQGAP3,
IRF2BPL, ISG15, ITGA5, ITGAX, ITIH3, ITIH5, ITM2C, JMJD1C, KCNJ8, KCNK6, KCNN3, KCTD11, KCTD18, KDELR1, KDELR2, KDELR3, KICS2, KIF25, KIF7, KLHL20, KLHL8, KMT2C, KMT2E, KRCC1, L1CAM,
L3MBTL2, LAD1, LAMB2, LAMC2, LAMP3, LAMP5, LGI2, LHFPL6, LIF, LIMA1, LIPT1, LMF1, LMLN, LONP2, LOXL1, LOXL2, LPAR1, LRRC59, LRRK1, LUC7L3, LXN, LYPD3, LYSET, MAGED1, MAL,
MAML2, MANF, MAP1LC3A, MAPK1, MARCKSL1, MBOAT7, MCC, MED1, MED13, METTL14, MGA, MGAT1, MGAT3, MICALL2, MMD, MME, MMP1, MMP12, MOV10, MOXD1, MPHOSPH8, MRPS30, MRPS31, MTARC2, MVB12B,
MYADM, MYDGF, MYL9, MYLIP, MYO1B, MYO1C, MYO9A, NDN, NEK6, NEMF, NEURL1B, NFASC, NFATC1, NFKBID, NGRN, NIBAN1, NIPBL, NOM1, NPHS1, NRIP2, NSMAF, NT5DC4, NUFIP2, OAF, OARD1,
OBSL1, OCA2, OLFM1, OSMR, PAPLN, PAPSS2, PARM1, PARVA, PCDH17, PCDHAC2, PCDHGC5, PCED1B, PCM1, PCNX1, PCOLCE, PDCD1, PDIA5, PDLIM1, PDLIM4, PDPN, PDXK, PEA15, PFN1, PGAP6, PGF,
PGM3, PHF14, PHF20L1, PHF3, PIGM, PIGY, PIK3R1, PIM2, PLA2G5, PLSCR3, PMEPA1, PNOC, PNPLA4, POGK, POGLUT1, POLI, POLR3GL, POLR3H, POPDC2, POU2AF1, POU2F1, POU2F2, PPFIBP2, PPIG, PPP1R12A,
PPP2R5B, PPP2R5E, PRDX2, PREB, PRODH, PRR13, PRR5, PRRC2C, PRRX1, PRRX2, PRTFDC1, PTCD2, PTGES, PTGR1, PTGR3, PTP4A2, PTP4A3, PTPRF, PUM2, PXDN, QPCT, RAB11FIP1, RAB13, RAB30, RAB33B,
RAB3A, RABL6, RAI14, RAI2, RAMP1, RAMP3, RANBP6, RAP2C, RARB, RARRES2, RASA3, RBBP5, RBBP6, RBM12B, RBM25, RBP5, RBPMS, RCN1, RELB, REM1, REXO2, RFESD, RGCC, RGMA, RHOXF1,
RIN3, RIPOR1, RNF114, RNF135, RNF150, ROBO1, RP1-290I10.6, RP11-1280I22.1, RP11-220I1.1, RP11-551L14.1, RP11-731F5.1, RP11-798K23.5, RP3-412A9.11, RP4-758J18.6, RPS6KA5, RRBP1, RSAD2, RSBN1, RSPO3, S100A13, S1PR3, SAMD9, SAMD9L, SAR1A, SCARA3,
SCARB1, SDC1, SEC11C, SEC13, SEC14L1, SEC24A, SEC61A1, SEC61B, SEL1L3, SELP, SEPHS1, SERPINB1, SERPINF1, SERPINH1, SGMS1, SH2B2, SHC1, SIPA1, SIPA1L3, SIRAL1, SIX5, SLAIN1, SLC17A9, SLC18B1, SLC1A2,
SLC25A36, SLC25A37, SLC25A43, SLC33A1, SLC35C1, SLC43A1, SLC7A5, SLCO2A1, SLF2, SLFN12, SMARCB1, SMOX, SNN, SNX33, SNX5, SOX8, SP100, SP110, SP4, SPATS2, SPCS2, SPCS3, SPHK1, SPIB, SPIN4,
SPINT2, SPSB1, SPTLC2, SRGAP2, SSPN, SSR3, ST3GAL1, STAR, STRA6, STX17, SUOX, SVIP, SYDE1, SYVN1, TAF1, TASOR, TBC1D27P, TCAF1, TCF25, TCF3, TCF4, TEAD2, TEAD4, TENM4, TENT2,
TENT4B, TENT5C, TGFB1I1, TGFB3, THBD, THOC2, THUMPD1, THY1, TIGD1, TIMMDC1, TIMP1, TLCD1, TLCD3A, TM7SF3, TMCO6, TMED9, TMEM106B, TMEM119, TMEM150C, TMEM163, TMEM184B, TMEM209, TMEM214, TMEM260, TMEM39A,
TMEM45A, TMSB15A, TNFRSF17, TNRC6B, TNS2, TPM4, TPR, TRAF3IP2, TRAM2, TRERF1, TRIM25, TRIM38, TRIM47, TRIM52, TRIM8, TRIP10, TRMT13, TRMT1L, TSHZ1, TSPAN11, TTC3, TTC9, TUBA4A, TUBB6, TXNDC15,
TXNDC5, UBA5, UBE2G1, UBE2J1, UHMK1, USP8, VANGL2, VAV2, VCAM1, VEGFA, VEZF1, VPS13B, VPS50, VWA1, WNT5B, WRNIP1, WSB1, WWC1, XBP1, XKR4, Y_RNA, ZFP90, ZFPM2, ZHX2, ZNF101,
ZNF12, ZNF148, ZNF277, ZNF397, ZNF420, ZNF467, ZNF469, ZNF562, ZNF580, ZNF706, ZNF766, ZSCAN29
